Organism: Arabidopsis thaliana
Source: AGRIS AtRegNet

Unconfirmed direct targets, activated, PMID 25265867 (1):
VND7

Transcription factor: bZIP3 (AT5G15830)
